# cell differentiation in spinal cord

Organism: Homo sapiens
Source: Gene Ontology annotations
Aspect: biological process
Evidence codes: IBA biological aspect of ancestor; IEA electronic annotation

The process in which relatively unspecialized cells acquire specialized structural and/or functional features that characterize the cells of the spinal cord. Differentiation includes the processes involved in commitment of a cell to a specific fate.

Genes annotated directly (2):
- NOTCH1 (notch receptor 1): involved in, IEA
- DBX1 (developing brain homeobox 1): involved in, IBA; IEA

Further genes annotated to more specific terms (16):
ASCL1 DLL4 DRAXIN FOXN4 ISL1 LHX1 LHX5 LMO4 MDGA1 MDGA2 MNX1 SERTM2 SOX13 SOX6 TBX20 ZC4H2

Identifier: GO:0021515
Parent terms: is a cell differentiation; part of spinal cord development
Child terms with annotated genes: ventral spinal cord interneuron differentiation (3); spinal cord motor neuron differentiation (7); spinal cord association neuron differentiation (3); commissural neuron differentiation in spinal cord (1); spinal cord oligodendrocyte cell differentiation (2)
